didanosine CTD 00007105
Homo sapiens, Enrichr library DSigDB

Set type: genes related to a drug: targets, kinase assay hits, perturbation signatures and literature links
Resource: http://tanlab.ucdenver.edu/DSigDB/DSigDBv1.0/

Genes (13):
ALB, AR, CYP1A2, CYP2C19, CYP2C9, CYP2D6, CYP3A4, HFE, MBD2, MT-CO2, SLC29A3, TDP1, UHRF1
